microRNA set: SNARE complex disassembly (GO:0035494)
Species: Mus musculus
Database: miEAA, GO Annotations indirect mature

microRNAs (10):
- mmu-miR-17-5p
- mmu-miR-223-3p
- mmu-miR-340-5p
- mmu-miR-34b-5p
- mmu-miR-425-5p
- mmu-miR-466d-5p
- mmu-miR-466i-5p
- mmu-miR-466k
- mmu-miR-466l-5p
- mmu-miR-541-5p
